# signaling receptor inhibitor activity

Organism: Macaca mulatta
Source: Gene Ontology annotations
Aspect: molecular function
Evidence codes: IEA electronic annotation

Binds to and modulates the activity of a signaling receptor.

Genes annotated directly: enables, IEA (4):
- FKBP1A (FKBP prolyl isomerase 1A)
- PCSK9 (proprotein convertase subtilisin/kexin type 9)
- CDK5 (cyclin dependent kinase 5)
- CLEC12B (C-type lectin domain family 12 member B)

Further genes annotated to more specific terms (22):
A0A5F7ZDP3, AGRP, ASIP, CCL5, DKK1, DKK2, DKK3, DKK4, DKKL1, FST, IGSF1, IL1RN, LRPAP1, LY6G6F, LY6H, LYNX1, LYPD1, LYPD6, PTPRB, SLURP2, WFIKKN1, WFIKKN2

Identifier: GO:0030547
Parent terms: is a signaling receptor regulator activity; is a molecular function inhibitor activity
Child terms with annotated genes: transmembrane receptor protein tyrosine kinase inhibitor activity (1); acetylcholine receptor inhibitor activity (7); receptor antagonist activity (14)
